Embryonic Digestive Tract Morphogenesis (GO:0048557)
Homo sapiens, Enrichr library GO Biological Process 2026

Set type: genes annotated to a Gene Ontology biological process
Resource: http://www.geneontology.org/

Genes (9):
- ID2 (inhibitor of DNA binding 2)
- NIPBL (NIPBL cohesin loading factor)
- SOX11 (SRY-box transcription factor 11)
- FGFR2 (fibroblast growth factor receptor 2)
- PDGFRA (platelet derived growth factor receptor alpha)
- SIX2 (SIX homeobox 2)
- FOXF1 (forkhead box F1)
- TCF21 (transcription factor 21)
- RBPMS2 (RNA binding protein, mRNA processing factor 2)
